Gene set: picolinic acid
Species: Homo sapiens
Database: Harmonizome dataset CTD Gene-Chemical Interactions
Link: http://ctdbase.org/detail.go?type=chem&acc=C030614
Set type: chemical
Association: gene-chemical associations by manual literature curation
Measurement: association by literature curation

Genes (16):
ADIPOQ, IL6, NFE2L2, CD36, NFKBIA, RETN, SLC2A4, CXCL8, SREBF1, ABCA1, BAX, CCL2, CASP3, HBA1, TNF, HSPD1
